Organism: Homo sapiens
Source: Enrichr library HMDB Metabolites
Set type: enzymes and proteins linked to a metabolite
Resource: http://www.hmdb.ca/downloads

Genes (15):
- MT-ND1 (mitochondrially encoded NADH dehydrogenase 1)
- MT-ND2 (mitochondrially encoded NADH dehydrogenase 2)
- MT-ND3 (mitochondrially encoded NADH dehydrogenase 3)
- MT-ND4 (mitochondrially encoded NADH dehydrogenase 4)
- MT-ND4L (mitochondrially encoded NADH 4L dehydrogenase)
- MT-ND5 (mitochondrially encoded NADH dehydrogenase 5)
- MT-ND6 (mitochondrially encoded NADH dehydrogenase 6)
- NDUFS1 (NADH:ubiquinone oxidoreductase core subunit S1)
- NDUFS2 (NADH:ubiquinone oxidoreductase core subunit S2)
- NDUFS3 (NADH:ubiquinone oxidoreductase core subunit S3)
- NDUFS7 (NADH:ubiquinone oxidoreductase core subunit S7)
- NDUFS8 (NADH:ubiquinone oxidoreductase core subunit S8)
- NDUFV1 (NADH:ubiquinone oxidoreductase core subunit V1)
- SDHA (succinate dehydrogenase complex flavoprotein subunit A)
- SDHB (succinate dehydrogenase complex iron sulfur subunit B)

Gene set: Ubiquinol 8 (HMDB01060)
